voltage-gated monoatomic anion channel activity
Sus scrofa, Gene Ontology annotations

Enables the transmembrane transfer of an anion by a voltage-gated channel. An anion is a negatively charged ion. A voltage-gated channel is a channel whose open state is dependent on the voltage across the membrane in which it is embedded.

Identifier: GO:0008308
Parent terms: is a voltage-gated monoatomic ion channel activity; is a monoatomic anion channel activity
Child terms with annotated genes: voltage-gated chloride channel activity (7)
Aspect: molecular function
Evidence codes: IBA biological aspect of ancestor; IEA electronic annotation; ISS sequence or structural similarity

Genes annotated directly (8):
- A0A8W4FDY7: enables, IEA
- A0A8W4FG15: enables, IEA; IBA
- CLCN2 (chloride voltage-gated channel 2): enables, IEA
- GPHRA (golgi pH regulator A): enables, IBA
- SLC17A3 (solute carrier family 17 member 3): enables, IBA; IEA
- VDAC1 (voltage dependent anion channel 1): enables, IEA; ISS; IBA
- VDAC2 (voltage dependent anion channel 2): enables, IEA; IBA
- VDAC3 (voltage dependent anion channel 3): enables, IEA; IBA

Further genes annotated to more specific terms (6):
- CLCN5 (chloride voltage-gated channel 5)
- TMC4 (transmembrane channel like 4)
- CLCN6 (chloride voltage-gated channel 6)
- CLCN1 (chloride voltage-gated channel 1)
- CLCN4 (chloride voltage-gated channel 4)
- CLCNK (chloride voltage-gated channel K)
